Relations of Homo sapiens IL6ST in curated interaction databases, through Pathway Commons

IL6ST interacts with AR (BioGRID/HPRD) [PMID 15129430]; CDC42 (BioGRID) [PMID 31871319]; CDH1 (BioGRID) [PMID 25468996]; CDK9 (BioGRID/HPRD) [PMID 12386808]; CLGN (BioGRID) [PMID 33961781]; CMYA5 (IntAct/BioGRID) [PMID 23414517]; CNTF (IntAct/HPRD) [PMID 12643274, 16051226, 18775332]; CNTFR (IntAct/BioGRID/HPRD) [PMID 11285233, 12707266, 18775332]; CTF1 (HPRD) [PMID 11834704]; EGFR (BioGRID) [PMID 35384245]; ERBB2 (BioGRID/HPRD) [PMID 9590694, 11821958]; ERBB3 (BioGRID/HPRD) [PMID 11821958]; FBXO2 (BioGRID) [PMID 32549792, 33961781]; GRB2 (BioGRID) [PMID 7963520, 9013873]; HCK (BioGRID/HPRD) [PMID 9406996, 11689697]; HNF4A (BIND) [PMID 14988562]; IL11 (DIP/HPRD) [PMID 8360477, 10504396]; IL11RA (HPRD) [PMID 10504396]; IL2RA (BioGRID) [PMID 33961781]; IL31RA (HPRD) [PMID 14504285]; IL6 (BIND/IntAct/DIP/HPRD) [PMID 2261637, 2788034, 7744001, 9295319, 9694899, 10427501 and 8 more]; IL6R (BIND/IntAct/BioGRID/HPRD) [PMID 2261637, 2788034, 9295319, 9694899, 10427501, 11238858 and 5 more]; JAK1 (IntAct/DIP/BioGRID/HPRD) [PMID 7896787, 8272872, 8272873, 9388212, 11468294, 11557047 and 2 more]; JAK2 (BioGRID) [PMID 7896787, 8174677, 8272873, 9388212]; JAK3 (HPRD) [PMID 11557047].
IL6ST interacts with KCNIP1 (IntAct/BioGRID) [PMID 32296183]; KCNIP3 (IntAct/BioGRID) [PMID 25416956, 32296183]; KRAS (IntAct/BioGRID) [PMID 30194290, 30639242]; LGALS1 (BioGRID) [PMID 33961781]; LIF (BIND/IntAct/HPRD) [PMID 12707269, 14527405, 16051226]; LIFR (IntAct/BioGRID/HPRD) [PMID 8999038, 12047380, 16051226, 18775332]; LMO4 (BioGRID) [PMID 15677447]; MAGEA11 (IntAct/BioGRID) [PMID 25416956, 32296183]; NEDD4L (BioGRID) [PMID 33769697]; NRAS (IntAct/BioGRID) [PMID 30194290]; OSM (IntAct/DIP/BioGRID/HPRD) [PMID 8999038, 16051226, 26186194, 28514442, 33961781]; OSMR (IntAct/BioGRID/HPRD) [PMID 8999038, 9188471, 24501689]; PARM1 (BioGRID) [PMID 33961781]; PIK3CG (HPRD) [PMID 10579793]; PIK3R1 (BioGRID) [PMID 10579793]; PLAUR (HPRD) [PMID 9353320]; PRKCD (BIND/BioGRID/HPRD) [PMID 12361954]; PTPN11 (DIP/BioGRID/HPRD) [PMID 8978300, 9195977, 9388212, 9632795, 9794795, 9815779 and 4 more]; PTPN6 (BioGRID/HPRD) [PMID 10800945]; PYCARD (IntAct/BioGRID) [PMID 24407287]; RAB11A (BioGRID) [PMID 37232246]; RAB25 (BioGRID) [PMID 37232246]; RAC1 (BioGRID) [PMID 31871319]; RAC2 (BioGRID) [PMID 31871319]; RAC3 (BioGRID) [PMID 31871319].
IL6ST interacts with RHOA (BioGRID) [PMID 31871319]; RHOB (BioGRID) [PMID 31871319]; RHOC (BioGRID) [PMID 31871319]; RHOG (BioGRID) [PMID 31871319]; RHOJ (BioGRID) [PMID 31871319]; RHOQ (BioGRID) [PMID 31871319]; RIGI (BioGRID) [PMID 32513696]; SGTA (IntAct/BioGRID) [PMID 32296183]; SGTB (IntAct/BioGRID) [PMID 25416956, 29892012, 32296183]; SHC1 (BioGRID) [PMID 7963520, 9126968]; SOCS3 (BioGRID/HPRD) [PMID 10777583, 12403768, 24438103, 32548823]; ST14 (BioGRID) [PMID 33961781]; STAT1 (IntAct) [PMID 8662591, 8662795]; STAT3 (BIND/BioGRID/HPRD) [PMID 8272872, 8662591, 8662795, 12040451, 12361954, 36112698]; TGOLN2 (BioGRID) [PMID 35696571]; TLE1 (BioGRID/HPRD) [PMID 12030375]; TMPRSS13 (BioGRID) [PMID 33961781]; TRIM25 (BioGRID) [PMID 29117863]; TYK2 (DIP/BioGRID/HPRD) [PMID 9388212]; UBQLN1 (IntAct/BioGRID) [PMID 25416956]; UPK2 (BioGRID) [PMID 33961781]; VAMP5 (BioGRID) [PMID 33961781]; VAV1 (BIND/BioGRID/HPRD) [PMID 9013873].
IL6ST is in a complex with CDK9 (CORUM) [PMID 12386808]; CNTF (CORUM) [PMID 8385113]; CNTFR (CORUM) [PMID 8385113, 15561601]; JAK1 (CORUM) [PMID 10857556, 12039028, 12040185, 12773095, 15541651, 15677447]; LIF (CORUM) [PMID 8385113, 10857556, 15561601]; LIFR (CORUM) [PMID 8385113, 10857556, 15561601]; LMO4 (CORUM) [PMID 15677447]; PRKCD (CORUM) [PMID 12361954]; PTPN11 (CORUM) [PMID 15677447]; SOCS3 (CORUM) [PMID 15541651, 15677447]; STAT3 (CORUM) [PMID 10857556, 12039028, 12040185, 12361954].